# Psychosexual Disorders

Organism: Homo sapiens
Source: DisGeNET, all sources
Class: Mental or Behavioral Dysfunction

Score 0.3 or more (6):
CYP2D6 CYP17A1 GRIA1 GRIA3 GRIK2 PRL

UMLS: C0033953
